Curated Gene Ontology annotations of one organism
Evidence codes: EXP inferred from experiment

extracellular region (cellular component, GO:0005576)
- c32422_g1_i1 (KTx type I): located in, EXP PMID:36977109; located in, EXP PMID:39018436
- c40761_g1_i1 (Calitoxin): located in, EXP PMID:39018436; located in, EXP PMID:36977109
- c50240_g1_i1 (Sea anemone sodium channel inhibitor type I): located in, EXP PMID:36977109
- c89724_g1_i1 (Putative neurotoxin NaH-Cpp1a): located in, EXP PMID:39018436
- c56806_g1_i1 (Phospholipase A2): located in, EXP PMID:36977109; located in, EXP PMID:39018436
- c44161_g1_i1 (Unknown 12C protein): located in, EXP PMID:36977109
- c44591_g1_i1 (Structural toxin peptide sea anemone type 9a): located in, EXP PMID:39018436

Organism: Calliactis polypus
